Organism: Mus musculus
Source: Mouse Genome Informatics, Mammalian Phenotype annotations of single-gene genotypes

Genes whose perturbation gives this phenotype (23):
- Angptl4 (angiopoietin-like 4): Angptl4<Gt(OST352973)Lex>/Angptl4<Gt(OST352973)Lex> PMID:17609370; Angptl4<tm1Lex>/Angptl4<tm1Lex> PMID:17609370
- Ccl25 (C-C motif chemokine ligand 25): Ccl25<tm1.1Mal>/Ccl25<tm1.1Mal> PMID:17548595
- Ccr9 (C-C motif chemokine receptor 9): Ccr9<tm1.1Mal>/Ccr9<tm1.1Mal> PMID:17548595
- Foxp3 (forkhead box P3): Foxp3<tm5.2Ayr>/Foxp3<tm5.2Ayr> PMID:20072126
- Il10rb (interleukin 10 receptor, beta): Il10rb<tm1Agt>/Il10rb<tm1Agt> PMID:9463407
- Il25 (interleukin 25): Il25<tm1Anjm>/Il25<tm1Anjm> PMID:16606668
- Il2rg (interleukin 2 receptor, gamma chain): Il2rg<tm1Wjl>/Y PMID:7697543
- Il7 (interleukin 7): Il7<tm1.1Mysl>/Il7<tm1.1Mysl> PMID:23657000
- Jak3 (Janus kinase 3): Jak3<tm1Tks>/Jak3<tm1Tks> PMID:8777722
- Ltb (lymphotoxin B): Ltb<tm1Kpf>/Ltb<tm1Kpf> PMID:10586051; Ltb<tm1Flv>/Ltb<tm1Flv> PMID:9133428; Ltb/Tnf<tm1.1Dvk>/Ltb/Tnf<tm1.1Dvk> PMID:10586051; 1 more
- Nfkb2 (nuclear factor of kappa light polypeptide gene enhancer in B cells 2, p49/p100): Nfkb2<Lym1>/Nfkb2<+> PMID:18025196
- Nkx2-3 (NK2 homeobox 3): Nkx2-3<tm1Hha>/Nkx2-3<tm1Hha> PMID:10790368; Nkx2-3<tm1Rph>/Nkx2-3<tm1Rph> PMID:10926756
- Pole4 (polymerase (DNA-directed), epsilon 4 (p12 subunit)): Pole4<tm1(KOMP)Vlcg>/Pole4<tm1(KOMP)Vlcg> PMID:29754823
- Ptgs2 (prostaglandin-endoperoxide synthase 2): Ptgs2<tm1Unc>/Ptgs2<tm1Unc> PMID:8521477
- Relb (Relb proto-oncogene, NFKB subunit): Relb<tm1Brv>/Relb<tm1Brv> PMID:7834753
- Rrm2b (ribonucleotide reductase M2 B (TP53 inducible)): Rrm2b<tm1Ynak>/Rrm2b<tm1Ynak> PMID:12858174
- Runx3 (runt related transcription factor 3): Runx3<tm1Yg>/Runx3<tm1Yg> PMID:15514019
- Ryr2 (ryanodine receptor 2, cardiac): Ryr2<tm1.1Hnis>/Ryr2<tm1.1Hnis> PMID:25087098
- Sharpin (SHANK-associated RH domain interacting protein): Sharpin<cpdm>/Sharpin<cpdm> PMID:10201907
- Tcirg1 (T cell, immune regulator 1, ATPase, H+ transporting, lysosomal V0 protein A3): Tcirg1<tm1Utku>/Tcirg1<tm1Utku> PMID:15294947
- Tnf (tumor necrosis factor): Tnf<tm1Gkl>/Tnf<tm1Gkl> PMID:16983719; Tnf<tm1Sek>/Tnf<tm1Sek> PMID:9426403; Tnf<tm3Gkl>/Tnf<tm3Gkl> PMID:16983719; 1 more
- Tnfrsf11a (tumor necrosis factor receptor superfamily, member 11a, NFKB activator): Tnfrsf11a<del8>/Tnfrsf11a<del8> PMID:15355564
- Txnip (thioredoxin interacting protein): Txnip<tm1Yu>/Txnip<tm1Yu> PMID:15723808

Further genes annotated to more specific terms (25):
- Rcbtb2 (regulator of chromosome condensation (RCC1) and BTB (POZ) domain containing protein 2)
- Birc3 (baculoviral IAP repeat-containing 3)
- Tnfsf11 (tumor necrosis factor (ligand) superfamily, member 11)
- Ikzf1 (IKAROS family zinc finger 1)
- Tox (thymocyte selection-associated high mobility group box)
- Smad3 (SMAD family member 3)
- Lta (lymphotoxin A)
- Cebpb (CCAAT/enhancer binding protein beta)
- Tlr4 (toll-like receptor 4)
- Lipa (lipase A, lysosomal acid type)
- Prkdc (protein kinase, DNA activated, catalytic polypeptide)
- F2r (coagulation factor II thrombin receptor)
- Map3k14 (mitogen-activated protein kinase kinase kinase 14)
- Cyp19a1 (cytochrome P450, family 19, subfamily a, polypeptide 1)
- Ppp2r5a (protein phosphatase 2, regulatory subunit B', alpha)
- Il6st (interleukin 6 signal transducer)
- Ifng (interferon gamma)
- S1pr3 (sphingosine-1-phosphate receptor 3)
- Il2 (interleukin 2)
- tlss
- Rnf128 (ring finger protein 128)
- Bpi (bactericidal permeablility increasing protein)
- Sphk1 (sphingosine kinase 1)
- Ltbr (lymphotoxin B receptor)
- Tcra (T cell receptor alpha chain)

Phenotype: abnormal mesenteric lymph node morphology
any structural anomaly of the lymph nodes located in the mesentery, of which there are 3 classes: ileocolic, juxtaintestinal mesenteric, and central superior group
Identifier: MP:0005232
Synonyms: mesenteric lymph node abnormalities
Parent terms: is a abnormal abdominal lymph node morphology
Child terms with annotated genes: absent mesenteric lymph nodes (10); enlarged mesenteric lymph nodes (21)
